# G401_SOFT_TISSUE

Organism: Homo sapiens
Source: Harmonizome dataset CCLE Cell Line Proteomics
Set type: cell line
Association: gene-cell line associations by differential expression of genes across cell lines
Measurement: protein expression by mass spectrometry

Rhabdoid Cancer cell line (Cancer Cell Line Encyclopedia)

Genes (314):
CLIC3, LCOR, INPP5D, CNOT11, MARCKS, ATP6V1G1, SLC3A2, ADGRA3, EHD3, APOBEC3G, KYNU, S100B, TBC1D20, PNPLA2, ARHGAP32, ITGB3, SIGIRR, CFB, SPATS2L, RPUSD4, TESC, SSBP4, SERINC3, ACTG1, DAB2,
MED9, MAPRE2, SLF2, NRBP2, DPP4, RNF5, RPS6KB2, NEFL, FERMT3, POLG, ITGB4, ANXA4, TIMP2, SERPINB4, SLMAP, COLGALT1, RGS14, TAF1B, SLC29A2, ASPSCR1, ST14, NACA4P, CYLD, ESPL1, SYAP1,
VPS72, UNC5B, STARD10, CLCN3, PDLIM5, NAPRT, EFCAB7, ALAD, MYL12A, STOML2, VPS13C, AMH, POC5, GATAD2B, PARP2, EVI2B, THBS2, SIN3A, IPO4, SETD7, CCN3, TMEM38B, TNC, CRACR2A, SMARCD2,
SAMD4B, SYNJ1, CTNND1, WASHC2C, SPIRE1, RUSC1, RRP1, CYB5A, TUFT1, ANTXR2, ZNF511, CIT, LAMC2, NOC3L, SELENBP1, PICALM, EIF2S3, ITGA3, NVL, VPS36, RANBP17, RTEL1, MMP14, MTG1, KLF13,
TSLIG2, DPP3, MYO9A, CTSK, HOMER3, EHD2, RAB8B, SAV1, MCM3AP, IVL, RAB8A, POMK, RTN4IP1, UHRF1, RALA, BCL3, CNN3, AHR, NOVA1, TXNIP, TMEM267, L3HYPDH, S100A10, F2, PRKRA,
SAMM50, DNAJC17, SRCAP, UBE2H, SVBP, FRMD8, MTRF1L, CLUH, PRDX6, FYN, FEZ2, KLHL13, OAS3, PLEKHA7, LYPD3, FOSL2, LAMB3, IFT56, FHIP1B, PRRC1, MAPKAPK3, ZEB2, PABPC1L, DNAH3, CCDC85B,
GLMP, RHOT2, TTC3, TAOK1, APOC1, NDUFV1, CDH2, FRMD4A, NCOR1, HSPA1A, TBC1D24, PAPOLA, COA6, FKRP, SEC14L1, SNU13, FITM2, RUNX1, DYRK1A, WDR5, TJP1, MAP1LC3A, NUP188, RPA2, RPS6KA5,
YIPF5, SLC18A1, VPS26B, UAP1, HELLS, COX6B1, CYB5R4, NCKAP1, PCF11, NPEPL1, RAD21, IFIT2, CCDC14, SLC25A22, EHD1, TNIK, NUSAP1, SASH3, PPFIA1, APPL1, FHL1, HADHA, PDZD11, MOCOS, TSPAN14,
GDAP1, PSMD5, PSMC1, CCNL2, SERPINB6, EEF1D, QRSL1, PUSL1, ERAP2, FOXK1, CTNNB1, GMPPA, RHBDF2, INTS6, EIF2B2, RAP2A, DPF3, FIGNL1, SP100, DNASE1L1, SLC25A16, SLC17A5, PLEKHA2, TAOK3, RHOJ,
ICAM2, ZHX2, PAGR1, YIF1B, SETX, GPC1, NUP50, TSR1, NELL1, TNFSF13B, NOP16, MYL6B, CA12, TIA1, CASP10, PLOD3, CENPL, FSD1L, TAF5, TMEM208, MVK, C1orf226, FKBP3, KANK2, ZKSCAN4,
NFU1, ZC3H4, TSLIG3C, GPD1L, HECA, GABARAPL2, MICAL2, DIABLO, GNAI1, MANEAL, TPST2, CHMP1A, CCNY, ACSS3, CTDSPL2, PRDM16, RDH14, PDIA5, SLC12A9, SYNC, KIF23, MOB1B, MTRFR, FAF2, VPS8,
EEF1G, SMURF1, MICB, FBXO21, ACP1, FTSJ3, CLIC6, EIF3B, HERC1, BOLA1, RNF31, SLC43A3, ANXA7, A2M, AMPD3, DENND2B, FIS1, ACSF2, CSDE1, LACTB, TANGO6, ZCCHC7, INTS13, MET, THUMPD1,
IFT46, OSBPL2, TMEM263, SF3B3, PKP3, HLA-C, ZNF512, TBC1D22A, LPCAT1, AKAP6, BRIX1, ZMYND11, KLHL36, AP2M1

Link: https://depmap.org/portal/cell_line/G401_SOFT_TISSUE
